Organism: Homo sapiens
Source: Enrichr library Rare Diseases AutoRIF ARCHS4 Predictions
Set type: genes associated with a disease
Resource: https://amp.pharm.mssm.edu/geneshot/

Genes (200):
A1CF, A2M, ABCA6, ABCA8, ABCB11, ABCB4, ABCG8, ACOX2, ACSM2B, ACSM5, ADH1A, ADH1B, ADH4, ADH6, AFM, AGAP2, AGT, AGXT, AGXT2, AKR1C4, ALB, ALDH2, ALDH4A1, AMBP, ANG,
ANGPTL3, AOX1, APCS, APOA5, APOC4-APOC2, APOF, APOH, ARG1, ASGR1, ASGR2, ATP1B1, ATP2B2, BAAT, BHMT2, BSN, C1R, C1RL, C1S, C2, C2orf72, C3P1, C4A, C4B, C4BPA, C8A,
C8B, C9, CAMK2A, CAMK2N1, CAMTA2, CBX7, CFB, CFH, CFHR1, CFHR2, CFHR3, CFHR4, CFHR5, CFI, CHN1, CHRD, CLSTN3, CP, CPB2, CTIF, CYP2C8, CYP2C9, CYP2D6, CYP2E1, CYP4A11,
CYP4A22, CYP4F3, CYP8B1, DIRAS2, DLG4, DNAJC6, DNM1, DPYS, ECHDC2, EPHX1, F11, F13B, F2, F5, F7, F9, FAIM2, FCN2, FGA, FGB, FGG, FGL1, FMO3, FMO5, FTCD,
G6PC1, GABRA4, GAS7, GATM, GCKR, GJB1, GLYAT, GYS2, H6PD, HAL, HAO1, HAO2, HGD, HGFAC, HLF, HP, HPD, HPR, HPX, HSD17B6, IDS, INHBC, IQSEC1, ITIH1, ITIH2,
ITIH3, ITIH4, KCNA2, KCNJ9, KIAA0513, KIF5A, KNG1, LPA, LRG1, LRP1, LYNX1, MAOB, MASP2, MAT1A, MBL2, MLXIPL, MST1, MTND4P20, MTURN, NAPB, NDRG4, OGDHL, ORM1, ORM2, PAH,
PC, PCSK6, PLG, PLGLB2, PON1, PROC, PRODH2, RGN, RP4-608O15.3, RP5-966M1.6, SAA4, SARDH, SEC16B, SERPINA1, SERPINA10, SERPINA11, SERPINA4, SERPINA5, SERPINA7, SERPINC1, SERPIND1, SERPINF1, SERPINF2, SERPING1, SLC12A5,
SLC22A1, SLC22A7, SLC25A18, SLC25A47, SLC2A2, SLC38A3, SLCO1B1, SNAP25, SPTAN1, SPTBN1, STX1B, SV2B, TAT, TDO2, TEF, TF, TMT1A, TPPP, UGT1A4, UGT2B10, UGT2B4, UGT2B7, UROC1, VAMP2, VTN

Gene list: Epilepsy benign occipital
